Disease: Vitreous Hemorrhage
Species: Homo sapiens
Database: DisGeNET, all sources
UMLS: C0042909
Class: Pathologic Function

Score 0.1 to 0.3 (12):
CAPN5, GNA11, GNAQ, LRP5, NDP, PROC, RB1, BEST1, BAP1, FZD4, SF3B1, CYSLTR2
